Set: PANCREATIC CANCER CELL LINE
Species: Homo sapiens
Database: Enrichr library TISSUES Curated 2025
Set type: genes or proteins expressed in a tissue or cell type
Resource: https://tissues.jensenlab.org/Search

Genes (37):
- ABCA10 (ATP binding cassette subfamily A member 10)
- ADAM8 (ADAM metallopeptidase domain 8)
- ASPH (aspartate beta-hydroxylase)
- CCDC167 (coiled-coil domain containing 167)
- CCKBR (cholecystokinin B receptor)
- CINP (cyclin dependent kinase 2 interacting protein)
- COQ2 (coenzyme Q2, polyprenyltransferase)
- CPAMD8 (C3 and PZP like alpha-2-macroglobulin domain containing 8)
- CRELD2 (CRELD disulfide isomerase 2)
- CSF1 (colony stimulating factor 1)
- CTNNAL1 (catenin alpha like 1)
- ECH1 (enoyl-CoA hydratase 1)
- EEF1G (eukaryotic translation elongation factor 1 gamma)
- ENTPD4 (ectonucleoside triphosphate diphosphohydrolase 4)
- FOXM1 (forkhead box M1)
- GOLGA3 (golgin A3)
- GSTO2 (glutathione S-transferase omega 2)
- HBS1L (HBS1 like translational GTPase)
- HNRNPL (heterogeneous nuclear ribonucleoprotein L)
- IGF2BP3 (insulin like growth factor 2 mRNA binding protein 3)
- LTO1 (LTO1 maturation factor of ABCE1)
- MMACHC (metabolism of cobalamin associated C)
- MSLN (mesothelin)
- MSX1 (msh homeobox 1)
- MUC1 (mucin 1, cell surface associated)
- MUC17 (mucin 17, cell surface associated)
- MUC4 (mucin 4, cell surface associated)
- NELFA (negative elongation factor complex member A)
- NRAS (NRAS proto-oncogene, GTPase)
- NUP107 (nucleoporin 107)
- OAS3 (2'-5'-oligoadenylate synthetase 3)
- PPY (pancreatic polypeptide)
- RAB6A (RAB6A, member RAS oncogene family)
- RIPK2 (receptor interacting serine/threonine kinase 2)
- RXFP4 (relaxin family peptide/INSL5 receptor 4)
- SPINT2 (serine peptidase inhibitor, Kunitz type 2)
- TMPRSS4 (transmembrane serine protease 4)
